Organism: Drosophila melanogaster
Source: FlyEnrichr library GO Cellular Component 2018
Set type: genes annotated to a Gene Ontology cellular component

Genes (190):
Gr22f, Ir64a, Gr58b, bsk, Mmp1, Or85e, Gr66a, Gr77a, Cdk5alpha, Sac1, Or23a, Lis-1, Lrrk, fry, Gr22e, Gr98d, Dscam1, Gr59d, Gr68a, Mmp2, ena, Gr10b, trc, homer, Or67d,
Gr32a, Gr93b, cin, Pka-C1, Gr36b, Gr59e, Or59a, 5-HT2B, robo1, Or9a, Gr28a, 5-HT2A, rpk, Gr59b, Spn, Gr36c, CG6805, Or45b, Nak, Ir25a, Gr33a, Gr93c, Dop1R1, Or22c, Or85f,
Shawl, Gr9a, Gr8a, ppk, Or42a, Gr22d, Or30a, nAChRalpha7, Or92a, Or22b, Gr94a, Or33a, Gr93a, Or65c, Gr97a, Or7a, futsch, Ret, Or22a, 5-HT7, Gr92a, Gr98b, Or35a, fra, stum,
Or71a, Or85a, Tmc, Gr22b, Or24a, EcR, CadN, Wnt5, Or83a, Or98b, Ir76b, Or56a, Or94a, Dnai2, Or85c, 5-HT1B, Gr59c, Or47b, Snmp1, Ir76a, Or49b, Gr63a, Girdin, mAChR-B, Or65a,
Gr47b, 5-HT1A, trpl, Shaw, Or46a, PlexB, Or88a, Or74a, Gr98c, Ir75a, Efhc1, Or82a, Gr57a, Ir84a, Or13a, Or94b, Or43b, Or1a, Gr36a, Gr93d, Gr98a, Or67b, Or33b, drl, Or45a,
path, Or43a, Gr39b, CG9784, Cbp53E, smo, Or19a, tilB, Sarm, Or67c, Rpn8, plum, Neurochondrin, mys, Gr59f, mtt, Rdl, Or69a, nudE, Gr43a, Or63a, tau, Or85d, Gr2a, Or65b,
mAChR-A, Gr10a, Gr22a, Prosap, Or42b, DCX-EMAP, ATP8B, unc-104, Or98a, Or67a, armi, Or85b, heca, Or2a, nompC, Gr58a, usp, Or49a, Apc2, CG4537, Orco, Gr59a, Gr22c, Or83c, Or33c,
Uba1, Oamb, Timp, Gr28b, Ir8a, Or59c, Gr39a, Or10a, Gr21a, Or19b, Or59b, Or47a, ppk26, Gr23a, CaMKII

Gene list: dendrite (GO:0030425)
